# Human TMEV-like cardiovirus capsid protein VP1

Organism: Homo sapiens
Source: Enrichr library Virus-Host PPI P-HIPSTer 2020
Set type: human proteins that interact, or are predicted to interact, with a virus or viral protein
Resource: http://phipster.org/

Genes (27):
- YWHAG (tyrosine 3-monooxygenase/tryptophan 5-monooxygenase activation protein gamma)
- PFAS (phosphoribosylformylglycinamidine synthase)
- LILRB1 (leukocyte immunoglobulin like receptor B1)
- STAT3 (signal transducer and activator of transcription 3)
- VCAM1 (vascular cell adhesion molecule 1)
- BRCA1 (BRCA1 DNA repair associated)
- SFN (stratifin)
- YWHAQ (tyrosine 3-monooxygenase/tryptophan 5-monooxygenase activation protein theta)
- YWHAH (tyrosine 3-monooxygenase/tryptophan 5-monooxygenase activation protein eta)
- B2M (beta-2-microglobulin)
- TARS1 (threonyl-tRNA synthetase 1)
- HSPA5 (heat shock protein family A (Hsp70) member 5)
- ARRB2 (arrestin beta 2)
- YWHAZ (tyrosine 3-monooxygenase/tryptophan 5-monooxygenase activation protein zeta)
- TRIB3 (tribbles pseudokinase 3)
- YWHAB (tyrosine 3-monooxygenase/tryptophan 5-monooxygenase activation protein beta)
- FN1 (fibronectin 1)
- SRC (SRC proto-oncogene, non-receptor tyrosine kinase)
- SQSTM1 (sequestosome 1)
- STAT1 (signal transducer and activator of transcription 1)
- ELAVL1 (ELAV like RNA binding protein 1)
- YWHAE (tyrosine 3-monooxygenase/tryptophan 5-monooxygenase activation protein epsilon)
- GRB2 (growth factor receptor bound protein 2)
- ITGA4 (integrin subunit alpha 4)
- NPM1 (nucleophosmin 1)
- SIRT1 (sirtuin 1)
- GSK3B (glycogen synthase kinase 3 beta)
